# intercellular transport (GO:0010496)

Organism: Homo sapiens
Source: miEAA, GO Annotations indirect mature

microRNAs (46):
hsa-miR-1236-3p, hsa-miR-1306-5p, hsa-miR-1343-3p, hsa-miR-1976, hsa-miR-23a-5p, hsa-miR-23b-5p, hsa-miR-4279, hsa-miR-452-3p, hsa-miR-4659a-3p, hsa-miR-4659b-3p, hsa-miR-4722-3p, hsa-miR-548a-5p, hsa-miR-548ab, hsa-miR-548ad-5p, hsa-miR-548ae-5p, hsa-miR-548ak, hsa-miR-548am-5p, hsa-miR-548ap-5p, hsa-miR-548aq-5p, hsa-miR-548ar-5p, hsa-miR-548as-5p, hsa-miR-548au-5p, hsa-miR-548ay-5p, hsa-miR-548b-5p, hsa-miR-548bb-5p,
hsa-miR-548c-5p, hsa-miR-548d-5p, hsa-miR-548h-5p, hsa-miR-548i, hsa-miR-548j-5p, hsa-miR-548n, hsa-miR-548o-5p, hsa-miR-548w, hsa-miR-548y, hsa-miR-559, hsa-miR-6515-3p, hsa-miR-660-3p, hsa-miR-6715b-3p, hsa-miR-6727-3p, hsa-miR-6742-3p, hsa-miR-6747-3p, hsa-miR-676-5p, hsa-miR-6783-3p, hsa-miR-6852-5p, hsa-miR-6875-3p, hsa-miR-939-3p
